pdgf
Homo sapiens, Harmonizome dataset GeneRIF Biological Term Annotations

Set type: biological term
Association: gene-biological term associations from literature-supported statements describing functions of genes
Measurement: association by literature curation

Genes (104):
- CFL1 (cofilin 1)
- PF4 (platelet factor 4)
- VCAN (versican)
- MYB (MYB proto-oncogene, transcription factor)
- ANGPT1 (angiopoietin 1)
- CXCR4 (C-X-C motif chemokine receptor 4)
- FOSL2 (FOS like 2, AP-1 transcription factor subunit)
- ITGB1 (integrin subunit beta 1)
- TGFBR1 (transforming growth factor beta receptor 1)
- LRP1 (LDL receptor related protein 1)
- FLT1 (fms related receptor tyrosine kinase 1)
- FOS (Fos proto-oncogene, AP-1 transcription factor subunit)
- APP (amyloid beta precursor protein)
- ITGA2 (integrin subunit alpha 2)
- VEGFA (vascular endothelial growth factor A)
- PLA2G4A (phospholipase A2 group IVA)
- FGB (fibrinogen beta chain)
- ITPR3 (inositol 1,4,5-trisphosphate receptor type 3)
- KIT (KIT proto-oncogene, receptor tyrosine kinase)
- FGG (fibrinogen gamma chain)
- CCN2 (cellular communication network factor 2)
- ACP1 (acid phosphatase 1)
- JUN (Jun proto-oncogene, AP-1 transcription factor subunit)
- ORAI1 (ORAI calcium release-activated calcium modulator 1)
- STAT1 (signal transducer and activator of transcription 1)
- MAPK1 (mitogen-activated protein kinase 1)
- NEU1 (neuraminidase 1)
- FGA (fibrinogen alpha chain)
- PDGFA (platelet derived growth factor subunit A)
- GLB1 (galactosidase beta 1)
- SNCA (synuclein alpha)
- WNT2 (Wnt family member 2)
- KDR (kinase insert domain receptor)
- WASL (WASP like actin nucleation promoting factor)
- MAPK3 (mitogen-activated protein kinase 3)
- ANKFY1 (ankyrin repeat and FYVE domain containing 1)
- FGFR2 (fibroblast growth factor receptor 2)
- TMEFF2 (transmembrane protein with EGF like and two follistatin like domains 2)
- CALM1 (calmodulin 1)
- SP1 (Sp1 transcription factor)
- LIMK1 (LIM domain kinase 1)
- FES (FES proto-oncogene, tyrosine kinase)
- FGFR1 (fibroblast growth factor receptor 1)
- PRKCD (protein kinase C delta)
- STAT6 (signal transducer and activator of transcription 6)
- HBEGF (heparin binding EGF like growth factor)
- CCL2 (C-C motif chemokine ligand 2)
- SPARC (secreted protein acidic and cysteine rich)
- ENAH (ENAH actin regulator)
- CAV1 (caveolin 1)
- PDGFRB (platelet derived growth factor receptor beta)
- PDGFB (platelet derived growth factor subunit B)
- PTPN11 (protein tyrosine phosphatase non-receptor type 11)
- ANG (angiogenin)
- NOTCH3 (notch receptor 3)
- CDKN1B (cyclin dependent kinase inhibitor 1B)
- TNFRSF11B (TNF receptor superfamily member 11b)
- PDGFC (platelet derived growth factor C)
- SRC (SRC proto-oncogene, non-receptor tyrosine kinase)
- IGF2 (insulin like growth factor 2)
- FGF1 (fibroblast growth factor 1)
- TGFB1 (transforming growth factor beta 1)
- IGF1 (insulin like growth factor 1)
- CDKN1A (cyclin dependent kinase inhibitor 1A)
- MIR15B (microRNA 15b)
- MIR30B (microRNA 30b)
- EGR1 (early growth response 1)
- MAP3K12 (mitogen-activated protein kinase kinase kinase 12)
- MAPK14 (mitogen-activated protein kinase 14)
- FN1 (fibronectin 1)
- DIO2 (iodothyronine deiodinase 2)
- MIR221 (microRNA 221)
- HGF (hepatocyte growth factor)
- DLL4 (delta like canonical Notch ligand 4)
- DCBLD2 (discoidin, CUB and LCCL domain containing 2)
- TNC (tenascin C)
- PLAU (plasminogen activator, urokinase)
- CD44 (CD44 molecule (IN blood group))
- SLC6A4 (solute carrier family 6 member 4)
- SELP (selectin P)
- NOTCH1 (notch receptor 1)
- STC1 (stanniocalcin 1)
- RAC1 (Rac family small GTPase 1)
- PDGFD (platelet derived growth factor D)
- EGF (epidermal growth factor)
- STAT3 (signal transducer and activator of transcription 3)
- WASF3 (WASP family member 3)
- MBL2 (mannose binding lectin 2)
- PDGFRA (platelet derived growth factor receptor alpha)
- TGFBR2 (transforming growth factor beta receptor 2)
- PTEN (phosphatase and tensin homolog)
- AKT1 (AKT serine/threonine kinase 1)
- PIK3R1 (phosphoinositide-3-kinase regulatory subunit 1)
- EGFR (epidermal growth factor receptor)
- SLC2A4 (solute carrier family 2 member 4)
- WNT7B (Wnt family member 7B)
- FGF2 (fibroblast growth factor 2)
- WASF2 (WASP family member 2)
- IKBKB (inhibitor of nuclear factor kappa B kinase subunit beta)
- MIR24-1 (microRNA 24-1)
- TSHR (thyroid stimulating hormone receptor)
- TNF (tumor necrosis factor)
- IL6 (interleukin 6)
- SSH1 (slingshot protein phosphatase 1)
